EAF1 (Homo sapiens): relations recorded in MSigDB transcription factor motif sets

EAF1 has its expression controlled by ELK1; FOXN1; JUN; NFE2L1; POU3F2.